1-cell stage conceptus (part 2 of 2)
Mus musculus, Alliance of Genome Resources curated wild-type expression

Identifier: EMAPA:36041
Parent terms: is a early conceptus
Child terms with annotated genes: first polar body (2); 1-cell stage embryo (390); second polar body (15)
Aspect: anatomical structure

Genes expressed here, continued:
- Bcas2: (TS01, RT-PCR) PMID:26428007; (TS01, western) PMID:26428007
- Vcp: (TS01, western) PMID:30476006; (TS01, RT-PCR) PMID:30476006
- Mapk3: (TS01, western) PMID:18321792
- Mt1: (TS01, RT-PCR) PMID:2019319
- Dctn2: (TS01, western) PMID:16123238
- Bmi1: (TS01, RT-PCR) PMID:24670652
- Slc35e2: (TS01, RT-PCR) PMID:27869233
- Mrpl57: (TS01, RT-PCR) PMID:32987154
- Tardbp: (TS01, RT-PCR) PMID:20014337
- Gja4: (TS01, RT-PCR) PMID:16964442
- Eif4e2: (TS01, RT-PCR) PMID:7545925
- Wnt1 (WNT family member 1): (TS01, RT-PCR) PMID:18351675
- Slc39a10: (TS01, RT-PCR) PMID:25143461; (TS01, RT-PCR) PMID:19539053
- Cox5a: (TS01, RT-PCR) PMID:16291927
- Gnai3: (TS01, RT-PCR) PMID:8858601
- Gnas: (TS01, RT-PCR) PMID:8858601
- Serbp1: (TS01, RT-PCR) PMID:23894536
- Khdc1a: (TS01, RT-PCR) PMID:20668163; (TS01, western) PMID:20668163
- Smn1: (TS01, western) PMID:35848514
- Fgfr2: (TS01, RT-PCR) PMID:35104175
- Gdf9: (TS01, RT-PCR) PMID:30302808; (TS01, RT-PCR) PMID:35104175
- Igf2bp3: (TS01, western) PMID:16049158
- Mrpl19: (TS01, RT-PCR) PMID:32987154
- Mrpl38 (mitochondrial ribosomal protein L38): (TS01, RT-PCR) PMID:32987154
- Hspe1: (TS01, western)
- Tet3 (tet methylcytosine dioxygenase 3): (TS01, RT-PCR) PMID:21321204
- Pcsk7: (TS01, RT-PCR) PMID:16163737
- Setd1b: (TS01, RT-PCR) PMID:24550110; (TS01, RT-PCR) PMID:21123813
- Mrpl37: (TS01, RT-PCR) PMID:32987154
- Prdx2: (TS01, RT-PCR) PMID:19899112; (TS01, immunohistochemistry) PMID:19899112
- Lactb: (TS01, RT-PCR) PMID:32987154
- Chdh: (TS01, western) PMID:28663368
- Mrps15: (TS01, RT-PCR) PMID:32987154
- Adar: (TS01, RT-PCR) PMID:23571754
- Bzw2: (TS01, RT-PCR) PMID:36333315
- Slbp: (TS01, RT-PCR) PMID:19298784
- Mrpl14: (TS01, RT-PCR) PMID:32987154
- Rnf24: (TS01, RT-PCR) PMID:19539053
- Gtf2a1: (TS01, RT-PCR) PMID:16412700
- Cox6b1: (TS01, RT-PCR) PMID:16291927
- Ms4a1: (TS01, RT-PCR) PMID:16964442
- Smarca4 (SWI/SNF related, matrix associated, actin dependent regulator of chromatin, subfamily a, member 4): (TS01, RT-PCR) PMID:24670652
- Ldlr: (TS01, RT-PCR) PMID:18351675
- Ndufs8: (TS01, RT-PCR)
- Gsk3a (glycogen synthase kinase 3 alpha): (TS01, western) PMID:16941690
- Exosc3: (TS01, RT-PCR) PMID:37940010
- Ylpm1: (TS01, RT-PCR)
- Slc39a8: (TS01, RT-PCR) PMID:25143461
- Itga2b: (TS01, RT-PCR) PMID:9291578
- Mat2a: (TS01, RT-PCR) PMID:30265288
- Vim: (TS01, RT-PCR) PMID:12128098
- Dnmt3b: (TS01, RT-PCR) PMID:18784354
- Obox6: (TS01, RT-PCR) PMID:17676645
- Mir151: (TS01, RT-PCR) PMID:23571754
- Tmem109: (TS01, RT-PCR) PMID:16964442
- Hspa1a: (TS01, RT-PCR) PMID:14766729
- Crb3: (TS01, RT-PCR) PMID:29155075
- Tpk1: (TS01, RT-PCR)
- Mrps6 (mitochondrial ribosomal protein S6): (TS01, RT-PCR) PMID:32987154
- Iws1: (TS01, RT-PCR) PMID:30208029; (TS01, RT-PCR) PMID:30846735
- Gsk3b: (TS01, western) PMID:16941690
- Fzr1: (TS01, western) PMID:16456547; (TS01, RT-PCR) PMID:16456547
- Wnt5a: (TS01, RT-PCR) PMID:18351675
- Bmp2k: (TS01, RT-PCR) PMID:16964442
- Zscan10: (TS01, RT-PCR) PMID:16971461
- Fzd1: (TS01, RT-PCR) PMID:18351675
- Zdbf2: (TS01, RT-PCR) PMID:24589776
- Asap1: (TS01, RT-PCR) PMID:16964442
- Acvr1: (TS01, RT-PCR) PMID:9303341
- Txnrd3: (TS01, RT-PCR) PMID:27869233
- Exosc1: (TS01, RT-PCR) PMID:37940010; (TS01, RT-PCR)
- Rptor: (TS01, western) PMID:33052068
- Wdr82: (TS01, western) PMID:21123813
- Hmgb3: (TS01, RT-PCR) PMID:37669129
- Wnt2b: (TS01, RT-PCR) PMID:18351675
- Adh5 (alcohol dehydrogenase 5 (class III), chi polypeptide): (TS01, RT-PCR) PMID:12128098
- Slc19a1: (TS01, RT-PCR) PMID:23904512
- Cpe: (TS01, western) PMID:16163737
- Sspn (sarcospan): (TS01, RT-PCR) PMID:16964442
- Patj: (TS01, RT-PCR) PMID:29155075
- Ybx1: (TS01, northern) PMID:9883581
- Asf1b: (TS01, RT-PCR) PMID:27869233
- Mrps35: (TS01, RT-PCR) PMID:32987154
- Mta3: (TS01, western) PMID:20720167; (TS01, RT-PCR) PMID:20720167
- Nanog: (TS01, RT-PCR) PMID:12609610
- Pcsk6: (TS01, RT-PCR) PMID:16163737
- Mir135a-2: (TS01, RT-PCR) PMID:22132158
- Gna14: (TS01, RT-PCR) PMID:8858601
- Zp1: (TS01, RT-PCR) PMID:16964442
- Gtf2a1l: (TS01, RT-PCR) PMID:16412700
- Actr8: (TS01, RT-PCR)
- Nlrp9b: (TS01, western) PMID:26411641; (TS01, RT-PCR) PMID:32399794
- Gnao1: (TS01, RT-PCR) PMID:8858601
- Mir135a-1: (TS01, RT-PCR) PMID:22132158
- Fshr: (TS01, RT-PCR) PMID:11226072
- Mrps25: (TS01, RT-PCR) PMID:32987154; (TS01, RT-PCR)
- Ampd3 (adenosine monophosphate deaminase 3): (TS01, RT-PCR) PMID:16964442
- Esrrb: (TS01, RT-PCR) PMID:24670652
- Ehf (ets homologous factor): (TS01, RT-PCR) PMID:16964442
- Sirt2: (TS01, RT-PCR) PMID:20644252
- Mrpl34 (mitochondrial ribosomal protein L34): (TS01, RT-PCR) PMID:32987154
- Clock: (TS01, RT-PCR) PMID:19020302
- Ipo11: (TS01, RT-PCR)
- Kpna3: (TS01, RT-PCR) PMID:21479251
- Exosc10: (TS01, RT-PCR) PMID:34965385; (TS01, immunohistochemistry) PMID:34965385
- Erbb3 (erb-b2 receptor tyrosine kinase 3): (TS01, RT-PCR) PMID:15306553
- Insrr: (TS01, RT-PCR) PMID:21681845
- Slc30a5 (solute carrier family 30 (zinc transporter), member 5): (TS01, RT-PCR) PMID:25143461
- Rbbp7: (TS01, RT-PCR) PMID:24317350; (TS01, western) PMID:24317350
- Gng7: (TS01, RT-PCR) PMID:8858601
- Cox5b: (TS01, RT-PCR) PMID:16291927
- Zscan4d: (TS01, RT-PCR) PMID:35816173
- Trp53: (TS01, northern) PMID:9771644
- Med20: (TS01, RT-PCR); (TS01, RT-PCR) PMID:30571656
- Surf6: (TS01, RT-PCR) PMID:16855206
- Wdr74: (TS01, RT-PCR) PMID:21799883
- Clcn6: (TS01, RT-PCR) PMID:23115349
- Gm45011: (TS01, RT-PCR) PMID:30550787
- Obox3: (TS01, RT-PCR) PMID:17676645
- Exosc2: (TS01, RT-PCR) PMID:37940010
- Scp2: (TS01, RT-PCR) PMID:20559753
- Kit: (TS01, RT-PCR) PMID:16964442
- Mcm7: (TS01, RT-PCR) PMID:37669129
- Mllt11: (TS01, RT-PCR) PMID:16964442
- Tor1aip2: (TS01, RT-PCR) PMID:22871540
- Klk1b9: (TS01, RT-PCR) PMID:10456837
- Ep300: (TS01, RT-PCR) PMID:39080296
- Fxr1: (TS01, RT-PCR) PMID:16930510
- Ubtfl1: (TS01, RT-PCR) PMID:19915186
- Mir16-2: (TS01, RT-PCR) PMID:22203953
- Lig1: (TS01, RT-PCR) PMID:18784354
- Mir145a: (TS01, RT-PCR) PMID:22203953
- Klk1: (TS01, RT-PCR) PMID:10456837
- Ago4: (TS01, RT-PCR) PMID:16943360
- Slc30a3: (TS01, RT-PCR) PMID:25143461
- Rbbp4: (TS01, RT-PCR) PMID:32285100; (TS01, RT-PCR) PMID:25788661
- Tdpoz1: (TS01, RT-PCR) PMID:11424210
- Oprd1: (TS01, RT-PCR) PMID:24855103
- Kdg4: (TS01, RT-PCR) PMID:32987154
- Rps16: (TS01, RT-PCR) PMID:15806558
- Mrps31: (TS01, RT-PCR) PMID:32987154
- Eif4a2: (TS01, RT-PCR) PMID:9746750
- Slc16a3: (TS01, RT-PCR) PMID:18385447
- Khdrbs1: (TS01, western) PMID:18321792
- Pdcd4: (TS01, northern) PMID:9771644
- Hspb1: (TS01, RT-PCR) PMID:11774370
- Slc25a34: (TS01, RT-PCR) PMID:27869233
- Grn: (TS01, RT-PCR) PMID:10625564
- Tbp: (TS01, RT-PCR) PMID:16412700; (TS01, RT-PCR) PMID:9041129
- Dnmt3a: (TS01, RT-PCR) PMID:15634679; (TS01, RT-PCR) PMID:18784354
- Lamtor1 (late endosomal/lysosomal adaptor, MAPK and MTOR activator 1): (TS01, RT-PCR) PMID:29510224
- Nlrp4g: (TS01, western) PMID:23751860; (TS01, RT-PCR) PMID:23751860; 3 more
- Pabpc1l (poly(A) binding protein, cytoplasmic 1-like): (TS01, RT-PCR) PMID:30302808; (TS01, RT-PCR) PMID:15630085
- Nlrp14: (TS01, RT-PCR) PMID:17015433
- Tfap2c: (TS01, RT-PCR) PMID:16672719
- Mrpl21: (TS01, RT-PCR) PMID:32987154
- Bsg: (TS01, western) PMID:18385447
- Stx2: (TS01, RT-PCR) PMID:15685636
- Slc6a20a: (TS01, RT-PCR) PMID:19029042
- Thoc2: (TS01, RT-PCR) PMID:24315442
- Bscl2: (TS01, RT-PCR) PMID:16964442
- Man1a: (TS01, RT-PCR) PMID:16964442
- Actl6a (actin-like 6A): (TS01, RT-PCR) PMID:27869233
- Cd320: (TS01, RT-PCR) PMID:37669129
- Sdhaf2: (TS01, RT-PCR)
- St7 (suppression of tumorigenicity 7): (TS01, RT-PCR) PMID:16964442
- Axin1: (TS01, RT-PCR) PMID:9230313
- Lamb1: (TS01, RT-PCR) PMID:8722691
- Gpcpd1: (TS01, RT-PCR) PMID:7545925; (TS01, RT-PCR) PMID:9155731
- Mir34c: (TS01, RT-PCR) PMID:22203953
- Fbxo43: (TS01, RT-PCR) PMID:16456547; (TS01, western) PMID:16456547
- Wwtr1: (TS01, RT-PCR) PMID:19289085
- Mrpl48: (TS01, RT-PCR) PMID:32987154
- Npm2: (TS01, immunohistochemistry) PMID:17044029; (TS01, western) PMID:17044029; 1 more
- Strn3: (TS01, RT-PCR)
- Mrps33: (TS01, RT-PCR) PMID:32987154
- Aplp1: (TS01, RT-PCR) PMID:7539437
- Ldhc: (TS01, immunohistochemistry) PMID:16582413
- Lsr: (TS01, RT-PCR) PMID:16930510
- Dync1h1: (TS01, RT-PCR) PMID:12950100
- Bcl2l10: (TS01, RT-PCR) PMID:19439730; (TS01, RT-PCR) PMID:36341977
- Zwint: (TS01, RT-PCR)
- Gnai2 (G protein subunit alpha i2): (TS01, RT-PCR) PMID:8858601
- Tgm2 (transglutaminase 2, C polypeptide): (TS01, RT-PCR) PMID:8858601; (TS01, northern) PMID:9771644
- Tbl1xr1: (TS01, RT-PCR) PMID:27869233
- Clcn1: (TS01, RT-PCR) PMID:23115349
- H1f4: (TS01, RT-PCR) PMID:9499577
- Zbed6: (TS01, RT-PCR) PMID:27869233
- Fbxo5: (TS01, RT-PCR) PMID:16456547; (TS01, western) PMID:16456547
- Pcsk5: (TS01, RT-PCR) PMID:16163737
- Nop2: (TS01, RT-PCR) PMID:26632338
- Washc4 (WASH complex subunit 4): (TS01, RT-PCR)
- Slc30a1: (TS01, RT-PCR) PMID:25143461
- Rbpj: (TS01, RT-PCR) PMID:15465494
- Atp5mc1: (TS01, RT-PCR) PMID:16930510
- Ppara (peroxisome proliferator activated receptor alpha): (TS01, RT-PCR) PMID:20559753; (TS01, RT-PCR) PMID:19531609
- Timp2 (tissue inhibitor of metalloproteinase 2): (TS01, RT-PCR) PMID:7743917
- Pnldc1: (TS01, RT-PCR) PMID:27869233
- Slc9a3: (TS01, RT-PCR) PMID:23677982
- Mrpl4: (TS01, RT-PCR) PMID:32987154
- Bmpr2: (TS01, RT-PCR) PMID:9303341
- Mrps10: (TS01, RT-PCR) PMID:32987154
- H3f3a: (TS01, RT-PCR) PMID:18784354
- Mrps11 (mitochondrial ribosomal protein S11): (TS01, RT-PCR) PMID:32987154
- Dvl2: (TS01, RT-PCR) PMID:18351675
- Gng3: (TS01, RT-PCR) PMID:8858601
- Ubl5: (TS01, RT-PCR) PMID:37669129
- Tet2: (TS01, RT-PCR) PMID:21321204
- Tle6: (TS01, immunohistochemistry) PMID:18804437; (TS01, RT-PCR) PMID:18804437
- Elof1 (ELF1 homolog, elongation factor 1): (TS01, RT-PCR)
- Gna11 (guanine nucleotide binding protein, alpha 11): (TS01, RT-PCR) PMID:8858601
- Bmpr1b: (TS01, RT-PCR) PMID:9303341
- Mrpl35: (TS01, RT-PCR) PMID:32987154
- Tgfbr2: (TS01, RT-PCR) PMID:9921650
- Mrpl54: (TS01, RT-PCR) PMID:32987154
- Lin28a: (TS01, RT-PCR) PMID:23172912; (TS01, RT-PCR) PMID:19022741
- Tgfbr3: (TS01, RT-PCR) PMID:9921650; (TS01, RT-PCR) PMID:19539053
- Eif4e1b: (TS01, RT-PCR) PMID:17015433
- Mdm2: (TS01, western) PMID:18923161
- Nans: (TS01, RT-PCR) PMID:16930510
- Cyp1a1 (cytochrome P450, family 1, subfamily a, polypeptide 1): (TS01, RT-PCR) PMID:9792830
- Plat: (TS01, RT-PCR) PMID:35104175
- Rn18s: (TS01, RT-PCR) PMID:35554497
- Ascl2: (TS01, RT-PCR) PMID:9622625
- Mfng: (TS01, RT-PCR) PMID:27869233
- Slc46a1: (TS01, RT-PCR) PMID:23904512
- Tbpl2: (TS01, RT-PCR) PMID:16412700
- Yes1: (TS01, RT-PCR) PMID:21901128
- Mrpl45: (TS01, RT-PCR) PMID:32987154
- Ctnnb1: (TS01, RT-PCR) PMID:18351675
- Bax: (TS01, northern) PMID:9771644; (TS01, RT-PCR) PMID:9723184; 1 more
- Mrps9: (TS01, RT-PCR) PMID:32987154
- Necab1: (TS01, RT-PCR) PMID:27869233
- Map2k4: (TS01, RT-PCR) PMID:17214902
- Pals1: (TS01, RT-PCR) PMID:29155075
- Fgf8: (TS01, RT-PCR) PMID:16964442
- Sf3b6 (splicing factor 3B, subunit 6): (TS01, RT-PCR) PMID:23211737
- St8sia6: (TS01, RT-PCR) PMID:27869233
- Dkk3: (TS01, RT-PCR) PMID:18351675
- Exosc8: (TS01, RT-PCR) PMID:37940010; (TS01, RT-PCR) PMID:37669129
- Slc6a7: (TS01, RT-PCR) PMID:19029042
- Dnmt3l: (TS01, RT-PCR) PMID:18784354; (TS01, RT-PCR) PMID:26417043
- Polr2f: (TS01, RT-PCR) PMID:37669129
- Oprm1: (TS01, RT-PCR) PMID:24855103
- Mbd4: (TS01, RT-PCR) PMID:18784354
- Ptprv: (TS01, RT-PCR) PMID:8843390; (TS01, RT-PCR) PMID:8951793
- Reep5: (TS01, RT-PCR) PMID:16964442
- Akt1: (TS01, western) PMID:33052068
- Toe1: (TS01, RT-PCR) PMID:36257135
- Tcl1: (TS01, RT-PCR) PMID:17676645
- Clcn5: (TS01, RT-PCR) PMID:23115349
- Rpl3: (TS01, RT-PCR) PMID:16930510
- Zfp14: (TS01, RT-PCR) PMID:27869233
- Map2k6: (TS01, RT-PCR) PMID:17214902
- Ddx59: (TS01, RT-PCR)
- Mrpl10: (TS01, RT-PCR) PMID:32987154
- Bcor: (TS01, RT-PCR) PMID:27869233
- Vps35: (TS01, northern) PMID:8678978
- Src: (TS01, RT-PCR) PMID:21901128
- H2az1: (TS01, western) PMID:20601166; (TS01, RT-PCR) PMID:23904512; 2 more
- Tcstv3: (TS01, RT-PCR) PMID:35816173
- Smim14: (TS01, RT-PCR) PMID:27869233
- Prlr (prolactin receptor): (TS01, RT-PCR) PMID:15820039
- Ccna2: (TS01, RT-PCR) PMID:35104175; (TS01, RT-PCR) PMID:37669129
- Ccm2: (TS01, RT-PCR) PMID:17214902
- Cnot6: (TS01, RT-PCR) PMID:30478191
- Dppa3: (TS01, RT-PCR) PMID:21321204; (TS01, RT-PCR) PMID:37669129
- Cdc20: (TS01, RT-PCR) PMID:16456547; (TS01, western) PMID:16456547
- Ppia: (TS01, RT-PCR) PMID:20644252; (TS01, RT-PCR) PMID:37669129
- Khdc1b: (TS01, RT-PCR) PMID:20668163
- Fos: (TS01, RT-PCR) PMID:21248291
- Slc6a9 (solute carrier family 6 (neurotransmitter transporter, glycine), member 9): (TS01, RT-PCR)
- Zrsr2-ps1: (TS01, RT-PCR) PMID:7729597
- Mcrs1: (TS01, RT-PCR) PMID:31671403; (TS01, immunohistochemistry) PMID:31671403
- Pla2g4c: (TS01, RT-PCR) PMID:15950603; (TS01, western) PMID:15950603
- Slc30a4: (TS01, RT-PCR) PMID:25143461
- Clpx: (TS01, RT-PCR)
- Nlrp5: (TS01, immunohistochemistry) PMID:18804437; (TS01, RT-PCR) PMID:17015433; 2 more
- Cdc42: (TS01, RT-PCR) PMID:17154294
- Bbs7: (TS01, RT-PCR) PMID:19539053
- Hprt1 (hypoxanthine phosphoribosyltransferase 1): (TS01, RT-PCR) PMID:35104175
- Unc5c: (TS01, RT-PCR) PMID:19539053
- Mrpl51: (TS01, RT-PCR) PMID:32987154
- Cnot6l: (TS01, RT-PCR) PMID:30478191
- Bcl2l1: (TS01, RT-PCR) PMID:9771644; (TS01, RT-PCR) PMID:10377054; 1 more
- Mrpl32: (TS01, RT-PCR) PMID:32987154
- Kdm4a: (TS01, RT-PCR) PMID:19696013
- Mrpl40: (TS01, RT-PCR) PMID:32987154
- Mrpl23: (TS01, RT-PCR) PMID:32987154
- Ddx6: (TS01, northern) PMID:9883581
- Mos: (TS01, RT-PCR) PMID:16964442; (TS01, RT-PCR) PMID:35104175
- Aldh3a1: (TS01, RT-PCR) PMID:12128098
- Nde1 (nudE neurodevelopment protein 1): (TS01, RT-PCR) PMID:12950100
- Fzd8: (TS01, RT-PCR) PMID:18351675
- Sp110: (TS01, RT-PCR) PMID:35816173
- Slc2a1: (TS01, western) PMID:1417871; (TS01, western)
- Ghr: (TS01, RT-PCR) PMID:9144201
- Mrpl18: (TS01, RT-PCR) PMID:32987154
- Wnt3a: (TS01, RT-PCR) PMID:18351675
- Mlh3 (mutL homolog 3): (TS01, RT-PCR) PMID:15282163
- Sp1: (TS01, western) PMID:9041129; (TS01, immunohistochemistry) PMID:9041129; 2 more
- Setd1a (SET domain containing 1A): (TS01, RT-PCR) PMID:24550110; (TS01, RT-PCR) PMID:21123813
- Ndrg4: (TS01, RT-PCR) PMID:16964442
- Mrpl3 (mitochondrial ribosomal protein L3): (TS01, RT-PCR); (TS01, RT-PCR) PMID:32376682; 1 more
- Map2k3: (TS01, RT-PCR) PMID:17214902
- Map3k3: (TS01, RT-PCR) PMID:17214902
- Pou5f1: (TS01, western) PMID:35848514; (TS01, RT-PCR) PMID:18784354; 6 more
- Gna12: (TS01, RT-PCR) PMID:8858601
- Abce1: (TS01, RT-PCR) PMID:16930510
- Prss28: (TS01, RT-PCR) PMID:11425330
- Slc2a12: (TS01, RT-PCR) PMID:15465484
- Prim1: (TS01, RT-PCR)
- Mrpl1: (TS01, RT-PCR) PMID:32987154
- Dck: (TS01, RT-PCR) PMID:27869233
- Timp1: (TS01, RT-PCR) PMID:7743917
- Fzd5: (TS01, RT-PCR) PMID:18351675
- Mrpl27: (TS01, RT-PCR) PMID:32987154
- Exosc7: (TS01, RT-PCR) PMID:37940010
- Slc9a4 (solute carrier family 9 (sodium/hydrogen exchanger), member 4): (TS01, RT-PCR) PMID:23677982
- H2ax: (TS01, RT-PCR) PMID:35104175
- Rap1a: (TS01, RT-PCR) PMID:7545925
- Gapdh: (TS01, RT-PCR) PMID:15806558; (TS01, RT-PCR) PMID:37669129
- St14: (TS01, RT-PCR) PMID:15848395
- Pdpk1: (TS01, western) PMID:33052068
- Anp32b: (TS01, RT-PCR) PMID:37669129

Further genes annotated to more specific terms (259):
Srsf2 Cdk16 Ctcf L3mbtl2 Ezh1 Nelfb Nr6a1 Foxg1 Rif1 Gzmg Pcnt Cdc25b Emg1 Aqp3 Cacna1c Nelfe Ing1 Cfl1 Igfbp3 Zfp830 Smg6 AA536875 Eif5a Tjp2 Slc18a2
Cebpd Emb Mxra7 Tacc2 Ccnt1 Mbtd1 Numa1 Tgfb2 Oog1 Tgfb3 Tlr4 Tacc3 Platr4 Smarca5 Rnf2 Dot1l Cd81 Ran Wnt7b Gpsm2 L3mbtl1 Prmt5 Sumo1 Nudt21 Crabp2
Ttll5 Eeig1 Lnx2 Atf1 Ttll7 Ttll1 Dppa4 Art3 Eomes Tut7 Ppm1b Nipbl Hdac3 Cstf1 Supv3l1 Rtcb Htr1d Yy1 Rad21 Cpeb1 Alkbh8 Nelfcd Obox7 Foxo4 Ttll6
Mfn2 Nid2 Zcchc8 Hdac2 Ubtf Nlk Supt5 Xpo1 Hdac1 Zscan4c Tcea3 Pard6a Slc6a4 Slc6a19 Agbl5 Igfbp2 Etf1 Rps20 Itga6 Ca9 Hmcn1 Tinagl1 Aqp9 Trim24 Tnks
Padi3 Sqstm1 Srd5a3 Igfbp1 Wee2 Rpl39 Slc2a9 Cat Lsm14b Agbl3 Agbl1 Stat3 Spatc1 Lmnb1 Kcnh2 Hoxa3 Smg1 Rab5a Abcb1b Tut4 Padi2 Cpsf6 Setd2 Tlr2 Daxx
Htr2b Rab7 Mir203 Foxo3 Ttll4 Vegfa Wnt11 Ddx3x Guca1a Lamp2 Cpsf7 Eras Pan2 Ttll11 H2ac1 Ell3 Crebzf B2m Rpl26 Trim28 Tnks2 Igfbp4 Sin3a Padi4 Ttll9
Camk4 Klf5 Cnot7 Ptk2b Med13l Ezh2 Htr1b Cltc Rps21 Hoxb9 Cgn Cttn Btg4 Rela Pkmyt1 Bmp2 Cbx1 Nucleolin Myh10 Htr7 Cdk9 Cdca8 Ace2 Tgfb1 H2bc1
Nfatc1 Sord Nelfa Elavl1 Psmc4 Mpp4 Gtf2ird1 Slc10a1 Tex19.1 Ncam1 Ccnb1 Hnrnpa1 Plk1 Meg3 Zscan4b Dapl1 Nolc1 Med13 Ric8a Agtpbp1 Ddb1 Cdc25a Smc3 Spag1 Pcsk1n
Foxh1 Bap1 Foxo1 Npm1 Setdb1 Yaf2 Khdc3 Aire Brd4 Camk2a Agbl4 Pabpn1l Hmcn2 Zfp42 Wnt10b Ube2i Mastl Crebrf Fbl Npl Dnm2 Ttll13 Camkk2 Tap1 Fn1
Cyp51 Zic2 Cbx5 Erv4 Dux Coil Lamp1 Pml Ccnb2 Ddx1 Sertad1 Cav1 Usp16 Pacsin3 Mapk8ip1 Atrx Camk2g Wapl Hoxc9 Bmp6 Lep Kansl3 Agbl2 Ralgds Dicer1
Myh9 Hsbp1 Ppp1r8 Exoc5 Exoc7 Cnih1 Hoxd1 Padi1 Thap11
